regulation of myeloid cell differentiation (GO:0045637)
Danio rerio, FishEnrichr library GO Biological Process 2018

Set type: genes annotated to a Gene Ontology biological process

Genes (11):
runx1, stat5a, smyd5, csf3a, spi1a, irf4a, rps19, med12, csf3b, gata1a, cisha
